DNA binding
Schizosaccharomyces pombe, Gene Ontology annotations

Any molecular function by which a gene product interacts selectively and non-covalently with DNA (deoxyribonucleic acid).

Identifier: GO:0003677
Parent terms: is a nucleic acid binding
Child terms with annotated genes: DNA secondary structure binding (15); damaged DNA binding (26); double-stranded DNA binding (206); single-stranded DNA binding (57); DNA binding, bending (4); recombination hotspot binding (2); chromatin DNA binding (11); sequence-specific DNA binding (167); DNA end binding (6); G-quadruplex DNA binding (3); flap-structured DNA binding (5)
Aspect: molecular function
Evidence codes: EXP inferred from experiment; IBA biological aspect of ancestor; IC inferred by curator; IDA direct assay; IEA electronic annotation; IMP mutant phenotype; ISM sequence model; ISO sequence orthology; ISS sequence or structural similarity; NAS non-traceable author statement; TAS traceable author statement

Genes annotated directly (31):
- sap1 (switch-activating protein Sap1): enables, IDA PMID:16166653; IEA
- rpb3 (DNA-directed RNA polymerase II core subunit Rpb3): contributes to, IDA PMID:9325316 | enables, IEA
- cbp1 (ARS-binding protein Cbp1): enables, EXP PMID:12018481; IBA
- top1 (DNA topoisomerase I): enables, IDA PMID:2547758; IEA
- pcn1 (DNA polymerase delta processivity factor): enables, IC PMID:8663159; IEA
- swi1 (replication fork protection complex subunit Swi1): enables, IDA PMID:22952839; IBA
- psc3 (mitotic cohesin complex non-SMC subunit Psc3): enables, IDA PMID:26687354
- rpb11 (DNA-directed RNA polymerase II core subunit Rpb11): contributes to, IDA PMID:9325316 | enables, IEA
- pog1 (DNA polymerase): enables, IEA; ISS
- xlf1 (XRCC4-like factor xlf1): enables, IDA PMID:17038309
- pds5 (sister chromatid cohesion factor Pds5): enables, IDA PMID:26687354
- rfp1 (SUMO-targeted ubiquitin-protein ligase subunit Rfp1): enables, IDA PMID:28552615
- swi3 (replication fork protection complex subunit Swi3): enables, IDA PMID:22952839
- rpb2 (DNA-directed RNA polymerase II subunit Rpb2): contributes to, IDA PMID:9325316 | enables, IEA
- wpl1 (WAPL family protein): enables, IDA PMID:26687354
- slx8 (SUMO-targeted ubiquitin-protein ligase E3 Slx8): contributes to, IDA PMID:28552615
- chp2 (heterochromatin (HP1) family chromodomain protein Chp2): enables, IDA PMID:37400983
- psm3 (cohesin subunit Psm3): enables, IMP (part of mitotic sister chromatid cohesion) PMID:26687354
- rpb1 (DNA-directed RNA polymerase II subunit Rpb1): enables, IDA PMID:9325316; IEA
- mag2 (DNA-3-methyladenine glycosylase Mag2): enables, IDA PMID:23273506
- irc20 (ATP-dependent DNA helicase): enables, ISS
- swi6 (heterochromatin (HP1) family chromodomain protein Swi6): enables, IDA PMID:37400983
- chp1 (heterochromatin (HP1) family chromodomain protein Chp1): enables, IDA PMID:22727667; IEA
- ptr8 (transcription factor TFIIH complex ERCC-3 subunit Ptr8): enables, IC; IEA
- rqh1 (RecQ type DNA helicase Rqh1): enables, TAS PMID:15702347; IEA
- mot1 (TATA-binding protein-associated factor Mot1): enables, IEA; ISO
- hop1 (synaptonemal complex-associated protein hop1): enables, ISS
- cdc5 (splicing factor Cdc5): enables, IDA PMID:8313892
- nuc2 (anaphase-promoting complex TPR lobe subcomplex subunit Apc3): enables, IDA PMID:2297790
- sfc2 (transcription factor TFIIIA): enables, IDA PMID:12888341
- bqt4 (integral nuclear inner membrane protein Bqt4): enables, IDA PMID:30503780; IEA

Genes annotated directly: enables, IEA (151):
adl1, apn2, atf21, atf31, cbf11, cbf12, cdc1, cdc10, cdc17, cdc20, cdc6, cha4, chl1, clr4, cnp1, cnp20, cuf1, cuf2, dal81, dcr1, dmc1, dpb2, eme1, exo1, fbh1,
fkh2, fml2, grt1, hhf1, hhf2, hhf3, hht1, hht2, hht3, hpz1, hpz2, hrq1, hta1, hta2, ino80, jmj2, klf1, kpa1, lid2, map1, mbf1, mbx1, mbx2, mca1, mcm2,
mcm3, mcm4, mcm5, mcm6, mcm7, mgs1, mus81, myh1, nth1, ntu1, ntu2, nuc1, orc3, orc4, orc6, php2, php5, pht1, phx1, pku70, pku80, pob3, pol1, pol4, pol5,
pot1, prf1, prt1, pso2, rad13, rad15, rad16, rad2, rad50, rad51, rad55, rad57, rap1, res1, res2, rev3, rfc2, rfc3, rfc4, rfc5, rhp18, rhp41, rhp42, rpa2, rpa49,
rpb10, rpb5, rpb6, rpc1, rpc10, rpc19, rpc2, rpc25, rpc40, rpc53, rpc82, rpo41, sak1, sfc3, smc5, sol1, spb70, SPOM_SPAC11D3.11C, SPOM_SPAC11D3.17, SPOM_SPAC12G12.16C, SPOM_SPAC1327.01C, SPOM_SPAC1F7.11C, SPOM_SPAC23C4.09C, SPOM_SPAC25B8.11, SPOM_SPAC3C7.04,
SPOM_SPBC1773.12, SPOM_SPBC1773.16C, SPOM_SPBC530.11C, SPOM_SPCC320.03, SPOM_SPCC417.09C, SPOM_SPCC757.04, SPOM_SPCC777.02, spt6, srs2, ssb1, ssb2, ssb3, sub1, tbp1, tfg1, thi1, thi5, toe2, toe3, toe4, top2, top3, trt1, upf1, yox1,
zas1

Genes annotated directly: enables, IC (4):
swr1, rdh54, exo5, rhp16

Genes annotated directly: enables, IBA (19):
phf1, cti1, hrp3, hrp1, cbh1, taf12, mgm101, spt2, psm1, snf21, snf22, mit1, phf2, ctf18, cbh2, elg1, fft3, fft2, fft1

Genes annotated directly: enables, ISO (4):
rad8, tho2, cob1-I1, swc4

Genes annotated directly: enables, ISM (13):
cox1-I1b, nhp6, bdp1, ssr2, laf1, rad54, snt1, laf2, hmo1, cox1-I2b, ssr1, lsd2, vid21

Genes annotated directly: enables, IEA; IBA (8):
- rfc1 (DNA replication factor C complex subunit Rfc1)
- irc3 (ATP-dependent DNA helicase Irc3)
- lig4 (DNA repair ligase Lig4)
- htb1 (histone H2B Htb1)
- SPOM_SPBC215.06C (LYHRT family protein)
- cdt1 (DNA replication licensing factor Cdt1)
- rec12 (DNA topoisomerase type II (DSB-forming) Rec12/Spo11)
- rsc9 (RSC complex subunit Rsc9)

Complexes and other annotated entities (5):
- DNA replication factor C complex, elg1 variant: enables, NAS PMID:16040599
- DNA replication factor C complex, rad17 variant: enables, NAS PMID:20505337
- DNA replication factor C complex, RFC1 variant: enables, NAS PMID:15952889
- PCNA homotrimer: enables, IDA PMID:8663159
- SPT4-SPT5 transcription elongation factor complex: enables, NAS PMID:19460865

Further genes annotated to more specific terms (166):
rrn11 deb1 mag1 brf1 thf1 esc1 pap1 stb3 zip1 pwp1 ani1 nrm1 jmj1 tdp1 ace2 pdp1 SPOM_SPCC965.10 SPOM_SPBC56F2.05C mcp7 pfh1 sre2 ssl3 kin17 fil1 pms1
SPOM_SPCC737.07C mrc1 php3 rep1 pac1 scr1 sfr1 sfc1 pci2 prr1 est1 drc1 fep1 loz1 msh2 cdc45 atf1 ash2 mat3-Mc SPOM_SPAC3F10.12C cce1 hsr1 uve1 toa1 rec8
abp2 rti1 tfx1 rec11 iec1 ten1 tpz1 cnd1 sre1 rad21 lem2 nse3 rsv1 cdc23 ctp1 cnp3 hsf1 tbf1 orc1 pcr1 tel2 rhp23 rsc7 gsf1 hnt3
mhf2 ste11 sep1 mhf1 cut14 ebs1 adn3 msh1 gaf1 toe1 pho7 bur6 orc2 rec27 nht1 mis4 dbl8 hif2 whi5 sfh1 SPOM_SPAC2H10.01 rsv2 fan1 nse4 rim1
moc3 ams2 smc6 msh6 adn2 gti1 sen1 reb1 mga2 swi10 sfp1 lon1 nbs1 sfc6 rrn5 SPOM_SPAC3H8.08C cut3 fhl1 mre11 zfs1 spp27 cmb1 mhr1 SPOM_SPAC1B3.08 mei4
cdc18 eso1 meu13 rif1 rrn7 mug51 msh3 mat1-Mc fml1 wss2 sfc4 rhp14 taf4 rrp1 rev1 cnd3 rtf1 cnd2 rhp1602 SPOM_SPCC18.03 tsn1 rad52 mlh1 eta2 rmi1
spp2 SPOM_SPAC29B12.11C sfc7 stn1 teb1 SPOM_SPBC16G5.17 rst2 prz1 dpb4 taf2 taz1 swi2 atl1 ssn6 orc5 SPOM_SPBC1348.12
